GO term: secalciferol 1-monooxygenase activity
Species: Sus scrofa
Database: Gene Ontology annotations
Description: Catalysis of the reaction:2 H+ + O2 + 2 reduced [adrenodoxin] + secalciferol = calcitetrol + H2O + 2 oxidized [adrenodoxin].
Identifier: GO:0062185
Parent terms: is a monooxygenase activity
Aspect: molecular function
Evidence codes: IEA electronic annotation

Genes annotated directly (1):
- METTL1 (methyltransferase 1, tRNA methylguanosine): enables, IEA
